Gene set: Ascorbic acid
Species: Homo sapiens
Database: Harmonizome dataset HMDB Metabolites of Enzymes
Link: http://www.hmdb.ca/metabolites/HMDB00044
Set type: metabolite
Association: protein-metabolite associations by manual literature curation
Measurement: association by literature curation

Genes (29):
- P4HA2 (prolyl 4-hydroxylase subunit alpha 2)
- SLC23A2 (solute carrier family 23 member 2)
- EGLN3 (egl-9 family hypoxia inducible factor 3)
- PLOD1 (procollagen-lysine,2-oxoglutarate 5-dioxygenase 1)
- ALKBH3 (alkB homolog 3, alpha-ketoglutarate dependent dioxygenase)
- LCT (lactase)
- TMLHE (trimethyllysine hydroxylase, epsilon)
- EGLN1 (egl-9 family hypoxia inducible factor 1)
- ALKBH2 (alkB homolog 2, alpha-ketoglutarate dependent dioxygenase)
- PAM (peptidylglycine alpha-amidating monooxygenase)
- DBH (dopamine beta-hydroxylase)
- PLOD3 (procollagen-lysine,2-oxoglutarate 5-dioxygenase 3)
- P4HA1 (prolyl 4-hydroxylase subunit alpha 1)
- PLOD2 (procollagen-lysine,2-oxoglutarate 5-dioxygenase 2)
- P4HA3 (prolyl 4-hydroxylase subunit alpha 3)
- P4HB (prolyl 4-hydroxylase subunit beta)
- GSTO1 (glutathione S-transferase omega 1)
- BBOX1 (gamma-butyrobetaine hydroxylase 1)
- P3H3 (prolyl 3-hydroxylase 3)
- OGFOD1 (2-oxoglutarate and iron dependent oxygenase domain containing 1)
- GSTO2 (glutathione S-transferase omega 2)
- OGFOD2 (2-oxoglutarate and iron dependent oxygenase domain containing 2)
- EGLN2 (egl-9 family hypoxia inducible factor 2)
- PHYH (phytanoyl-CoA 2-hydroxylase)
- SLC23A1 (solute carrier family 23 member 1)
- SLC23A3 (solute carrier family 23 member 3)
- P4HTM (prolyl 4-hydroxylase, transmembrane)
- P3H1 (prolyl 3-hydroxylase 1)
- P3H2 (prolyl 3-hydroxylase 2)
